Gene list: SSB1
Species: Saccharomyces cerevisiae
Database: Enrichr library PPI Hub Proteins
Set type: proteins that physically interact with the named protein or belong to its complex
Resource: http://amp.pharm.mssm.edu/X2K

Genes (3025):
AAC1, AAC3, AAP1, AAR2, AAT2, ABD1, ABF1, ABF2, ABP1, ABP140, ABZ1, ABZ2, ACC1, ACE2, ACF2, ACH1, ACK1, ACO1, ACO2, ACP1, ACS2, ACT1, ADA2, ADD66, ADE1,
ADE12, ADE16, ADE17, ADE2, ADE3, ADE6, ADH3, ADH6, ADH7, ADK1, ADK2, ADO1, ADP1, ADR1, ADY3, AEP1, AEP2, AEP3, AFG1, AFI1, AFT1, AFT2, AGE2, AGP1, AHA1,
AHC1, AHC2, AHP1, AI1, AI2, AI3, AIF1, AIM10, AIM21, AIM23, AIM24, AIM29, AIM3, AIM34, AIM4, AIM41, AIM45, AIM46, AIM7, AIP1, AIR2, AKL1, AKR1, AKR2, ALA1,
ALB1, ALD2, ALD3, ALD4, ALD5, ALD6, ALE1, ALF1, ALG1, ALG11, ALG12, ALG14, ALG3, ALG5, ALG9, ALK1, ALK2, ALO1, ALT1, ALT2, ALY2, AMD2, AME1, AMN1, AOS1,
APA1, APC1, APC11, APC2, APC4, APC5, APC9, APD1, APE1, APE2, APE3, API2, APJ1, APL1, APL2, APL3, APL4, APL5, APL6, APM1, APM2, APM3, APM4, APN1, APN2,
APP1, APQ12, APS1, APS2, APS3, AQY2, ARA1, ARB1, ARC40, ARD1, ARE1, ARF1, ARF2, ARF3, ARG1, ARG3, ARI1, ARK1, ARL1, ARL3, ARN1, ARO1, ARO10, ARO2, ARO3,
ARO4, ARO8, ARO80, ARO9, ARP1, ARP10, ARP3, ARP4, ARP5, ARP6, ARP8, ARR3, ART5, ARX1, ASF1, ASF2, ASG1, ASI3, ASK1, ASK10, ASN1, ASN2, ASP1, ASR1, AST2,
ATE1, ATF1, ATF2, ATG1, ATG11, ATG12, ATG13, ATG17, ATG18, ATG19, ATG2, ATG20, ATG21, ATG23, ATG26, ATG29, ATG3, ATG32, ATG4, ATG41, ATG5, ATG8, ATG9, ATH1, ATM1,
ATP11, ATP12, ATP14, ATP15, ATP18, ATP2, ATP20, ATP22, ATP25, ATP3, ATS1, AUR1, AVL9, AVO1, AVT4, AVT5, AXL1, AXL2, AYR1, AYT1, AZF1, BAR1, BBC1, BBP1, BCD1,
BCH1, BCH2, BCK1, BCP1, BCY1, BDF1, BDF2, BDH1, BDH2, BDP1, BDS1, BEM1, BEM2, BEM3, BEM4, BER1, BET3, BFA1, BFR1, BFR2, BI2, BIK1, BIM1, BIO2, BIO3,
BIO5, BIR1, BIT2, BIT61, BLM10, BMH1, BMH2, BMS1, BNA2, BNA3, BNA4, BNA5, BNA6, BNI1, BNI4, BNR1, BNS1, BOI1, BOI2, BOL2, BOS1, BPH1, BPL1, BPT1, BRE1,
BRE2, BRE4, BRE5, BRL1, BRN1, BRO1, BRR2, BRR6, BRX1, BSC5, BSC6, BSD2, BSP1, BTN2, BTS1, BUB1, BUB2, BUB3, BUD13, BUD14, BUD17, BUD2, BUD20, BUD21, BUD22,
BUD27, BUD3, BUD31, BUD32, BUD4, BUD6, BUD7, BUD9, BUL1, BUL2, BYE1, BZZ1, CAB3, CAB4, CAC2, CAD1, CAF16, CAF20, CAF4, CAF40, CAJ1, CAK1, CAM1, CAP2, CAR1,
CAR2, CAT2, CAT8, CBC2, CBF1, CBF2, CBF5, CBK1, CBP1, CBP3, CBR1, CCA1, CCC2, CCH1, CCL1, CCP1, CCR4, CCT2, CCT3, CCT4, CCT5, CCT6, CCT7, CCT8, CCW12,
CCZ1, CDC1, CDC12, CDC123, CDC14, CDC15, CDC16, CDC19, CDC20, CDC21, CDC24, CDC26, CDC27, CDC28, CDC3, CDC31, CDC33, CDC34, CDC36, CDC37, CDC39, CDC4, CDC40, CDC42, CDC43,
CDC45, CDC48, CDC50, CDC53, CDC55, CDC6, CDC60, CDC7, CDC73, CDC9, CDD1, CDH1, CEM1, CET1, CEX1, CFT1, CFT2, CGI121, CGR1, CHC1, CHD1, CHK1, CHL1, CHS2, CHS3,
CHS5, CHZ1, CIC1, CIK1, CIN1, CIN2, CIN4, CIN5, CIN8, CIS1, CIT2, CIT3, CKA1, CKA2, CKB1, CKB2, CKS1, CLA4, CLB1, CLB3, CLB4, CLB5, CLD1, CLF1, CLG1,
CLN2, CLN3, CLU1, CMC1, CMD1, CMK1, CMK2, CMP2, CNA1, CNB1, CNE1, CNM67, CNS1, COA1, COA3, COF1, COG3, COG4, COG5, COG6, COG7, COG8, COP1, COQ1, COQ5,
COQ6, COQ8, COQ9, COR1, COS10, COS12, COS8, COS9, COX12, COX13, COX19, COX5B, COX6, COX7, COY1, CPA1, CPA2, CPR1, CPR2, CPR3, CPR5, CPR6, CPR7, CPS1, CRD1,
CRF1, CRH1, CRM1, CRN1, CSE1, CSE2, CSF1, CSH1, CSL4, CSM1, CSM2, CSM3, CSN9, CSR1, CSR2, CST26, CST6, CST9, CTA1, CTF18, CTF19, CTF3, CTF4, CTF8, CTI6,
CTK1, CTK2, CTK3, CTL1, CTR86, CTR9, CTS1, CTT1, CUE4, CUL3, CUP9, CUR1, CUS1, CWC2, CWC21, CWC22, CWC23, CWC24, CWC25, CWC27, CWH41, CWH43, CWP1, CWP2, CYB2,
CYC3, CYC8, CYK3, CYM1, CYR1, CYS3, CYS4, DAD1, DAD2, DAD4, DAK1, DAL2, DAL81, DAP1, DAT1, DBF2, DBF4, DBP10, DBP2, DBP3, DBP5, DBP6, DBP7, DBP8, DBP9,
DCC1, DCP1, DCP2, DCR2, DCS2, DDC1, DDI1, DDI2, DDP1, DDR2, DDR48, DED1, DEF1, DEG1, DEP1, DET1, DFM1, DGA1, DGK1, DGR2, DHH1, DHR2, DIA2, DIA3, DIA4,
DID2, DID4, DIG1, DIG2, DIM1, DIP5, DIS3, DIT1, DJP1, DLD1, DLD3, DLS1, DLT1, DMA2, DML1, DNA2, DNF1, DNF3, DNM1, DOA1, DOA4, DOG1, DOM34, DON1, DOP1,
DOS2, DOT1, DOT5, DOT6, DPB11, DPB2, DPB3, DPB4, DPH1, DPH2, DPH5, DPL1, DPM1, DPS1, DRE2, DRS1, DSE2, DSF1, DSF2, DSK2, DSL1, DSN1, DSS1, DST1, DUN1,
DUO1, DUS1, DUS3, DYN3, DYS1, EAF1, EAF3, EAF5, EAF6, EAF7, EAP1, EBP2, ECI1, ECM1, ECM10, ECM14, ECM16, ECM18, ECM19, ECM2, ECM21, ECM22, ECM25, ECM29, ECM30,
ECM32, ECM33, ECM38, ECM4, ECM5, ECM8, ECM9, ECT1, EDC2, EDC3, EDE1, EEB1, EFB1, EFG1, EFM1, EFM5, EFR3, EFT1, EGD1, EGD2, EGT2, EHD3, EKI1, ELA1, ELC1,
ELF1, ELG1, ELM1, ELO3, ELP2, ELP3, ELP4, ELP6, EMC2, EMC4, EMC5, EMC6, EMG1, EMI2, EMP24, ENA5, END3, ENO1, ENO2, ENP1, ENP2, ENT1, ENT2, ENT5, EPL1,
EPS1, EPT1, ERB1, ERD2, ERG1, ERG10, ERG11, ERG12, ERG13, ERG20, ERG24, ERG25, ERG3, ERG4, ERG5, ERG6, ERG9, ERJ5, ERO1, ERP1, ERP2, ERP3, ERP4, ERR3, ERV14,
ERV25, ERV29, ERV41, ESA1, ESC1, ESC2, ESC8, ESF1, ESF2, ESP1, ESS1, ETP1, ETR1, ETT1, EUG1, EXG1, EXG2, EXO1, EXO5, FAA3, FAA4, FAB1, FAD1, FAL1, FAP1,
FAP7, FAR1, FAR11, FAR7, FAR8, FAS2, FBA1, FBP1, FBP26, FCP1, FCY1, FCY2, FDC1, FEN1, FES1, FET5, FHL1, FIG2, FIG4, FIN1, FIP1, FKH1, FKH2, FKS3, FLC2,
FLC3, FLO10, FLO11, FLO5, FLO8, FMO1, FMP23, FMP25, FMP30, FMP32, FMP33, FMP40, FMP41, FMP46, FMP52, FMS1, FMT1, FOB1, FOL1, FOL2, FOL3, FOX2, FPR1, FPR2, FPR3,
FPR4, FRA1, FRE1, FRE4, FRE6, FRE7, FRE8, FRS2, FRT1, FSF1, FSH2, FTH1, FUN12, FUN19, FUN30, FUR1, FUR4, FUS2, FUS3, FYV10, FYV6, FYV7, FYV8, FZO1, GAA1,
GAB1, GAC1, GAL1, GAL10, GAL11, GAL3, GAL7, GAR1, GAS3, GAS5, GBP2, GCD1, GCD10, GCD11, GCD14, GCD2, GCN1, GCN2, GCN20, GCN3, GCN5, GCR1, GCR2, GCS1, GCV1,
GCV2, GCY1, GDA1, GDB1, GDE1, GDH1, GDH2, GDH3, GDS1, GEA2, GEF1, GEM1, GEP3, GET1, GET2, GET3, GET4, GFA1, GFD1, GGA1, GGA2, GGC1, GIC1, GIM5, GIN4,
GIP2, GIP3, GIP4, GIR2, GIS1, GIS2, GIS3, GIS4, GLC3, GLC7, GLC8, GLE2, GLG2, GLK1, GLN1, GLN3, GLN4, GLO1, GLO2, GLO3, GLR1, GLT1, GLY1, GNA1, GND1,
GND2, GNT1, GON7, GPA2, GPB1, GPB2, GPD2, GPG1, GPH1, GPI10, GPI11, GPI13, GPI17, GPI2, GPM1, GPM3, GPP1, GPP2, GPT2, GPX2, GRC3, GRE2, GRE3, GRH1, GRX1,
GRX5, GSC2, GSF2, GSH1, GSH2, GSP2, GSY1, GSY2, GTB1, GTO1, GTO3, GTR2, GTT2, GUA1, GUD1, GUF1, GUK1, GUP1, GUS1, GUT1, GVP36, GYP5, GYP6, GYP7, GYP8,
GZF3, HAA1, HAC1, HAL1, HAL5, HAL9, HAP2, HAP3, HAP5, HAS1, HAT1, HAT2, HBS1, HCA4, HCH1, HCM1, HCR1, HDA1, HDA2, HDA3, HEF3, HEH2, HEM12, HEM13, HEM14,
HEM2, HEM3, HEM4, HER1, HER2, HES1, HFA1, HFD1, HFM1, HHF1, HHO1, HHT1, HIF1, HIP1, HIR1, HIR2, HIR3, HIS1, HIS2, HIS3, HIS4, HIS6, HMF1, HMG1, HMG2,
HMO1, HNT1, HO, HOC1, HOF1, HOG1, HOM2, HOM3, HOM6, HOS1, HOS2, HOS4, HOT1, HPA2, HPA3, HPC2, HPF1, HPR1, HRB1, HRD1, HRD3, HRK1, HRQ1, HRT3, HSC82,
HSH155, HSH49, HSL7, HSM3, HSP12, HSP150, HSP26, HSP31, HSP78, HSP82, HST1, HST2, HST3, HST4, HTA1, HTA2, HTB1, HTB2, HTD2, HTL1, HTS1, HTZ1, HUA1, HUA2, HUB1,
HUL4, HUL5, HXK1, HXK2, HXT10, HYM1, HYP2, ICE2, ICL1, ICL2, ICP55, ICT1, IDH1, IDH2, IDI1, IDP1, IDP3, IDS2, IES1, IES2, IES3, IES4, IES5, IFA38, IFM1,
IGO1, IKI1, IKI3, ILS1, ILV1, ILV2, IMD1, IMD2, IMD3, IMD4, IME1, IME2, IMG2, IMH1, IML1, IML2, IML3, IMP2, IMP4, INH1, INN1, INO2, INO4, INO80, INP2,
INP51, INP52, INP53, IOC2, IOC3, IOC4, IPI1, IPI3, IPL1, IPP1, IQG1, IRC10, IRC15, IRC20, IRC21, IRC22, IRC23, IRC24, IRC4, IRC5, IRC8, IRE1, IRR1, IRS4, ISA1,
ISC1, ISM1, ISN1, IST2, ISU2, ISW1, ISW2, ITC1, IVY1, IWR1, IXR1, IZH1, IZH3, IZH4, JAC1, JHD1, JHD2, JID1, JIP5, JJJ1, JJJ2, JLP1, JSN1, KAE1, KAP104,
KAP114, KAP122, KAP123, KAP95, KAR3, KCC4, KCS1, KEL1, KEL2, KEL3, KES1, KEX1, KEX2, KGD1, KGD2, KGD4, KIC1, KIN1, KIN2, KIN28, KIN3, KIN4, KIN82, KIP1, KIP2,
KIP3, KNS1, KOG1, KRE2, KRE33, KRE5, KRI1, KRR1, KTI11, KTR1, LAA1, LAC1, LAG2, LAM1, LAP2, LAP3, LAS1, LAS17, LAS21, LAT1, LCB1, LCP5, LDB19, LEM3, LEO1,
LEU1, LEU4, LEU9, LGE1, LHS1, LIA1, LIP1, LIP2, LIP5, LPD1, LPX1, LRE1, LRG1, LRO1, LRP1, LSB1, LSB3, LSB6, LSG1, LSM1, LSM12, LSM2, LSM3, LSM4, LSM5,
LSM6, LSM7, LSM8, LSP1, LTE1, LTP1, LUC7, LYS14, LYS2, LYS20, LYS21, LYS4, LYS5, LYS9, MAC1, MAD1, MAD2, MAD3, MAF1, MAG1, MAG2, MAK10, MAK21, MAK31, MAK5,
MAL12, MAL32, MAM3, MAM33, MAP1, MAP2, MAS2, MBB1, MBP1, MCA1, MCD1, MCH1, MCM1, MCM10, MCM16, MCM2, MCM21, MCM22, MCM3, MCM4, MCM5, MCM6, MCM7, MCR1, MCX1,
MDG1, MDH1, MDH2, MDH3, MDJ1, MDM12, MDM20, MDM32, MDM34, MDM35, MDM36, MDM38, MDR1, MDS3, MEC1, MEC3, MED1, MED2, MED4, MED6, MED7, MED8, MEF1, MEF2, MEK1,
MES1, MET10, MET12, MET13, MET16, MET17, MET18, MET2, MET28, MET3, MET30, MET31, MET4, MET5, MET6, MET7, MFB1, MFM1, MFT1, MGA2, MGM1, MGT1, MHP1, MHR1, MIA40,
MIC19, MIC60, MIF2, MIG1, MIG2, MIP1, MIP6, MIS1, MKK1, MKK2, MKS1, MKT1, MLC1, MLH1, MLH2, MLH3, MLP1, MLP2, MMR1, MMS1, MMS2, MMS21, MMS22, MMS4, MNE1,
MNL1, MNN1, MNN10, MNN11, MNN5, MNN9, MNS1, MNT2, MNT4, MOB2, MOD5, MON1, MON2, MOT1, MOT2, MOT3, MPA43, MPC1, MPE1, MPH1, MPH2, MPH3, MPM1, MPS1, MPT5,
MRC1, MRD1, MRE11, MRF1, MRH4, MRK1, MRL1, MRP1, MRP10, MRP13, MRP20, MRP21, MRP4, MRP51, MRP7, MRPL10, MRPL15, MRPL16, MRPL17, MRPL22, MRPL23, MRPL28, MRPL3, MRPL32, MRPL35,
MRPL36, MRPL37, MRPL38, MRPL50, MRPL51, MRPL9, MRPS12, MRPS17, MRPS28, MRPS35, MRPS5, MRS4, MRS6, MRT4, MSA2, MSB1, MSB3, MSB4, MSC3, MSC6, MSC7, MSD1, MSE1, MSF1, MSG5,
MSH1, MSH2, MSH3, MSH4, MSH5, MSH6, MSI1, MSK1, MSL1, MSL5, MSM1, MSN1, MSN2, MSN4, MSN5, MSP1, MSS1, MSS11, MSS18, MSS4, MSS51, MSY1, MTC1, MTC4, MTD1,
MTF1, MTF2, MTG1, MTG2, MTL1, MTR10, MTR3, MTR4, MTW1, MUB1, MUD1, MUK1, MUM2, MUM3, MUP1, MUS81, MVB12, MVP1, MXR2, MYO1, MYO2, MYO3, MYO4, MYO5, NAB2,
NAB3, NAB6, NAM2, NAM7, NAM8, NAM9, NAN1, NAP1, NAR1, NAS6, NAT1, NAT3, NAT4, NAT5, NBA1, NBP35, NCE102, NCE103, NCL1, NCP1, NCR1, NDC80, NDE1, NDE2, NDI1,
NDT80, NEJ1, NET1, NEW1, NFS1, NFT1, NGL2, NGR1, NHP10, NHP6A, NHP6B, NHX1, NIF3, NIP1, NIP100, NIP7, NIS1, NKP2, NMA1, NMA111, NMD2, NMD3, NMD4, NMD5, NMT1,
NNF1, NNF2, NOB1, NOC2, NOC3, NOC4, NOG1, NOG2, NOP1, NOP12, NOP13, NOP14, NOP15, NOP2, NOP4, NOP53, NOP56, NOP58, NOP7, NOP8, NOT3, NOT5, NPA3, NPC2, NPL3,
NPL6, NPP1, NPP2, NPR1, NPR2, NPR3, NPT1, NQM1, NRD1, NRG1, NRG2, NRK1, NRM1, NRP1, NSA1, NSE1, NSE3, NSE4, NSG2, NSP1, NSR1, NST1, NTA1, NTE1, NTG1,
NTG2, NTH1, NTH2, NTO1, NUD1, NUF2, NUG1, NUM1, NUP1, NUP100, NUP116, NUP120, NUP133, NUP145, NUP157, NUP159, NUP170, NUP188, NUP2, NUP53, NUP57, NUP60, NUP82, NUP84, NUT1,
OAC1, OAF1, OAR1, OAZ1, OCA1, OCA4, OCA6, OCT1, OGG1, OKP1, OLA1, OLE1, OMA1, OMS1, OPI1, OPI3, OPI9, OPY1, ORC1, ORC2, ORC4, ORC5, ORC6, ORM1, ORM2,
OSH2, OSH3, OSH6, OSH7, OSM1, OST1, OST3, OSW1, OTU1, OTU2, OXA1, OXP1, OYE2, PAA1, PAC10, PAC11, PAC2, PAF1, PAH1, PAI3, PAK1, PAM1, PAM16, PAN1, PAN2,
PAN3, PAN5, PAP1, PAP2, PAT1, PAU12, PAU16, PBA1, PBN1, PBP1, PBP2, PBP4, PBS2, PCD1, PCF11, PCH2, PCI8, PCK1, PCL10, PCL6, PCL7, PCL8, PCL9, PCM1, PCT1,
PDA1, PDB1, PDC1, PDC5, PDC6, PDE2, PDH1, PDI1, PDR1, PDR11, PDR12, PDR15, PDR18, PDR3, PDR5, PDR8, PDS1, PDS5, PDX1, PDX3, PEA2, PEP1, PEP12, PEP3, PEP5,
PEP8, PER1, PER33, PES4, PET111, PET123, PET130, PET18, PET8, PET9, PEX1, PEX13, PEX18, PEX19, PEX28, PEX30, PEX31, PEX4, PEX5, PEX7, PFA3, PFD1, PFK1, PFK2, PFK26,
PFS1, PFS2, PGA1, PGD1, PGI1, PGK1, PGM1, PGM2, PGS1, PHB2, PHD1, PHM8, PHO11, PHO12, PHO13, PHO2, PHO23, PHO3, PHO4, PHO5, PHO80, PHO81, PHO85, PHO91, PHR1,
PIB2, PIC2, PIF1, PIG2, PIH1, PIK1, PIL1, PIM1, PIN4, PIP2, PKC1, PKH1, PKH3, PKP1, PKR1, PLB2, PLM2, PLN1, PLP2, PMA1, PMD1, PMP1, PMR1, PMS1, PMT1,
PMT2, PMT4, PMT5, PNG1, PNP1, POB3, POC4, POG1, POL1, POL12, POL2, POL3, POL31, POL32, POL4, POL5, POM152, POM33, POM34, POP1, POP2, POP3, POP8, POR1, POT1,
PPG1, PPH21, PPH22, PPH3, PPN1, PPQ1, PPR1, PPS1, PPT1, PPZ1, PPZ2, PRB1, PRC1, PRD1, PRE6, PRE7, PRE8, PRI1, PRI2, PRK1, PRM7, PRO2, PRO3, PRP11, PRP16,
PRP19, PRP2, PRP21, PRP22, PRP24, PRP28, PRP31, PRP38, PRP4, PRP40, PRP43, PRP46, PRP5, PRP6, PRP8, PRR1, PRR2, PRS3, PRS4, PRS5, PRT1, PRX1, PSA1, PSD2, PSE1,
PSF2, PSK1, PSK2, PSO2, PSP1, PSP2, PSR1, PST1, PST2, PSY1, PSY2, PSY4, PTA1, PTC2, PTC3, PTC4, PTC5, PTC6, PTH2, PTK1, PTM1, PTP1, PUB1, PUF2, PUF3,
PUF4, PUF6, PUP1, PUS1, PUS4, PUS7, PUS9, PUT1, PUT2, PUT3, PWP1, PWP2, PXL1, PXR1, PYC2, PYK2, PZF1, QCR2, QCR8, QNS1, QRI1, QRI7, RAD1, RAD10, RAD14,
RAD16, RAD17, RAD18, RAD2, RAD22, RAD23, RAD24, RAD26, RAD27, RAD28, RAD3, RAD30, RAD33, RAD34, RAD4, RAD5, RAD50, RAD51, RAD52, RAD53, RAD54, RAD55, RAD57, RAD59, RAD6,
RAD61, RAD7, RAD9, RAI1, RAM1, RAP1, RAS2, RAT1, RAV2, RAX2, RBA50, RBD2, RBG1, RBG2, RCF1, RCK1, RCK2, RCL1, RCN1, RCN2, RCO1, RCR2, RCY1, RDH54, RDI1,
RDL1, RDL2, RDR1, RDS2, REA1, REB1, REC102, REC8, RED1, REE1, REF2, REG1, REH1, REI1, RER2, RET1, RET2, REV3, REX2, REX3, REX4, RFA1, RFA2, RFA3, RFC1,
RFC2, RFC3, RFC5, RFM1, RFS1, RFX1, RGA1, RGA2, RGD1, RGM1, RGP1, RGR1, RGS2, RHO5, RIA1, RIB1, RIB2, RIB3, RIB5, RIC1, RIF1, RIM1, RIM101, RIM11, RIM13,
RIM15, RIM20, RIM21, RIM4, RIM8, RIO1, RIO2, RIT1, RIX1, RIX7, RKI1, RKM3, RKM4, RKR1, RLF2, RLI1, RLM1, RMA1, RMD5, RMD8, RMD9, RMI1, RMT2, RNA14, RNH1,
RNH202, RNH203, RNH70, RNR1, RNR2, RNR3, RNR4, RNT1, ROD1, ROG1, ROK1, ROM1, ROM2, ROT1, ROT2, ROX1, ROX3, RPA12, RPA14, RPA2, RPA34, RPA43, RPA49, RPB10, RPB2,
RPB3, RPB5, RPB7, RPB8, RPB9, RPC17, RPC19, RPC31, RPC34, RPC37, RPC40, RPC53, RPC82, RPD3, RPF1, RPF2, RPG1, RPH1, RPL11A, RPL12A, RPL14A, RPL14B, RPL15A, RPL15B, RPL16A,
RPL17B, RPL18A, RPL1A, RPL20A, RPL23A, RPL24A, RPL27B, RPL2A, RPL3, RPL30, RPL33B, RPL37A, RPL37B, RPL38, RPL42A, RPL43A, RPL5, RPL6A, RPL6B, RPL7A, RPL7B, RPL8A, RPL8B, RPL9A, RPL9B,
RPM2, RPN1, RPN10, RPN11, RPN12, RPN13, RPN14, RPN2, RPN3, RPN4, RPN5, RPN6, RPN7, RPN8, RPN9, RPO21, RPO26, RPO31, RPO41, RPP1, RPP2A, RPR2, RPS0A, RPS11A, RPS16A,
RPS18A, RPS19A, RPS1B, RPS2, RPS22B, RPS24A, RPS25A, RPS25B, RPS26B, RPS27A, RPS3, RPS30A, RPS4A, RPS6A, RPS7A, RPS8A, RPS9A, RPS9B, RPT1, RPT2, RPT5, RPT6, RRB1, RRD1, RRF1,
RRG8, RRI1, RRN10, RRN11, RRN3, RRN6, RRN7, RRN9, RRP1, RRP12, RRP17, RRP36, RRP4, RRP40, RRP42, RRP43, RRP45, RRP46, RRP5, RRP6, RRP7, RRP8, RRP9, RRS1, RRT13,
RRT14, RRT2, RSA1, RSA3, RSC1, RSC2, RSC3, RSC30, RSC4, RSC58, RSC6, RSC8, RSC9, RSE1, RSF2, RSM18, RSM22, RSN1, RTA1, RTF1, RTG2, RTG3, RTI1, RTN1, RTN2,
RTR1, RTR2, RTS1, RTS2, RTS3, RTT101, RTT102, RTT103, RTT105, RTT106, RTT109, RUP1, RVB1, RVB2, RVS161, RVS167, RXT2, RXT3, SAC1, SAC3, SAC6, SAC7, SAD1, SAE2, SAL1,
SAM1, SAM2, SAM37, SAM50, SAN1, SAP1, SAP185, SAP190, SAP30, SAP4, SAS2, SAS3, SAS4, SAS5, SAT4, SAW1, SAY1, SBA1, SBP1, SCC2, SCC4, SCD5, SCH9, SCM3, SCP1,
SCP160, SCS2, SCS22, SCS3, SCS7, SCW10, SCW11, SDA1, SDH3, SDH4, SDH7, SDO1, SDP1, SDS22, SDS23, SDS24, SDS3, SEC10, SEC11, SEC13, SEC14, SEC16, SEC17, SEC2, SEC20,
SEC21, SEC22, SEC23, SEC24, SEC27, SEC28, SEC3, SEC31, SEC39, SEC5, SEC6, SEC63, SEC66, SEC7, SED4, SED5, SEF1, SEM1, SEN1, SEN54, SER1, SER2, SER3, SER33, SES1,
SET1, SET2, SET3, SET4, SET6, SEY1, SFA1, SFB2, SFG1, SFH1, SFH5, SFI1, SFL1, SFP1, SGD1, SGF11, SGF29, SGF73, SGM1, SGN1, SGO1, SGS1, SGT1, SGV1, SHC1,
SHE4, SHE9, SHM1, SHM2, SHP1, SHQ1, SHS1, SIC1, SIF2, SIL1, SIM1, SIN3, SIN4, SIP1, SIP2, SIP3, SIP4, SIP5, SIR1, SIR2, SIR3, SIR4, SIS1, SIS2, SIT4,
SIW14, SIZ1, SKG3, SKG6, SKI2, SKI3, SKI6, SKI7, SKI8, SKM1, SKN7, SKO1, SKS1, SKT5, SKY1, SLA1, SLC1, SLD2, SLD3, SLD5, SLF1, SLH1, SLI15, SLM2, SLM3,
SLM6, SLN1, SLP1, SLT2, SLU7, SLX4, SLX5, SLX8, SLX9, SLY1, SLY41, SMB1, SMC1, SMC2, SMC3, SMC4, SMC6, SMD1, SMD2, SMD3, SME1, SMI1, SMK1, SML1, SMM1,
SMT3, SMX2, SMX3, SMY2, SNA4, SNC2, SND3, SNF1, SNF11, SNF12, SNF2, SNF4, SNF5, SNF6, SNF7, SNF8, SNL1, SNM1, SNO1, SNP1, SNT1, SNT2, SNT309, SNU114, SNU56,
SNU71, SNX4, SNX41, SOD1, SOD2, SOF1, SOG2, SOH1, SOK1, SOK2, SOL1, SOL4, SOV1, SPB4, SPC1, SPC105, SPC110, SPC19, SPC3, SPC34, SPC42, SPC97, SPE1, SPF1, SPG4,
SPH1, SPN1, SPO1, SPO12, SPO14, SPO20, SPO22, SPO23, SPO7, SPO71, SPO77, SPP1, SPP2, SPP381, SPP382, SPR3, SPS1, SPS19, SPS22, SPT15, SPT16, SPT2, SPT20, SPT21, SPT23,
SPT3, SPT4, SPT5, SPT6, SPT7, SPT8, SQS1, SQT1, SRB2, SRB4, SRB5, SRB6, SRB7, SRB8, SRC1, SRL1, SRL2, SRL3, SRM1, SRN2, SRO7, SRO9, SRP1, SRP14, SRP21,
SRP40, SRP68, SRP72, SRS2, SRT1, SRV2, SRX1, SSA1, SSA2, SSA3, SSA4, SSB2, SSC1, SSD1, SSE1, SSE2, SSF1, SSH4, SSK1, SSK2, SSK22, SSL1, SSL2, SSN2, SSN8,
SSO2, SSP120, SSP2, SSQ1, SST2, SSZ1, STB2, STB3, STB4, STB5, STB6, STE11, STE12, STE13, STE2, STE20, STE24, STE5, STE50, STE6, STE7, STH1, STI1, STM1, STN1,
STO1, STP1, STP4, STR2, STT3, STT4, STU2, SUA7, SUB1, SUB2, SUC2, SUI1, SUI2, SUI3, SUM1, SUP35, SUP45, SUR1, SUR2, SUT1, SVF1, SVL3, SVP26, SVS1, SWA2,
SWC3, SWC4, SWC5, SWC7, SWD2, SWD3, SWF1, SWH1, SWI1, SWI3, SWI5, SWM2, SWP1, SWR1, SWT1, SXM1, SYC1, SYF1, SYF2, SYG1, SYH1, SYP1, SYS1, SYT1, TAD2,
TAE1, TAF1, TAF10, TAF12, TAF13, TAF14, TAF3, TAF4, TAF5, TAF8, TAF9, TAH1, TAL1, TAN1, TAO3, TAP42, TAT1, TAX4, TAZ1, TBF1, TBS1, TCA17, TCB1, TCB3, TCM62,
TCO89, TCP1, TDH1, TDH2, TDH3, TDP1, TEA1, TEC1, TED1, TEF1, TEF4, TEL1, TEM1, TEN1, TFA1, TFA2, TFB1, TFB3, TFB4, TFC1, TFC3, TFC4, TFC6, TFC7, TFC8,
TFS1, TGL1, TGL2, TGL3, TGL5, TGS1, THG1, THI11, THI2, THI21, THI22, THI6, THO1, THO2, THP1, THR1, THR4, THS1, TIF1, TIF11, TIF3, TIF4631, TIF4632, TIF5, TIF6,
TIM21, TIM50, TIP1, TIP20, TIP41, TIR4, TKL1, TKL2, TLG2, TMA108, TMA16, TMA17, TMA19, TMA22, TMA23, TMA46, TMA64, TMN3, TMS1, TOD6, TOF1, TOF2, TOM1, TOM70, TOM71,
TOP1, TOP2, TOP3, TOR1, TOR2, TOS1, TOS2, TOS3, TOS4, TOS6, TPA1, TPD3, TPI1, TPK1, TPK2, TPM2, TPN1, TPO3, TPS1, TPS2, TPS3, TRA1, TRF5, TRK1, TRK2,
TRL1, TRM1, TRM10, TRM11, TRM112, TRM12, TRM13, TRM2, TRM3, TRM44, TRM5, TRM7, TRM8, TRM82, TRP2, TRP3, TRP4, TRR1, TRR2, TRS120, TRS130, TRS20, TRS31, TRS33, TRS65,
TRS85, TRX2, TRX3, TRZ1, TSA2, TSC10, TSC11, TSC13, TSL1, TSR1, TSR2, TSR4, TTI1, TTI2, TUB1, TUB3, TUB4, TUF1, TUM1, TUP1, TUS1, TVP15, TVP23, TVP38, TWF1,
TYE7, TYR1, TYS1, TYW1, UBA1, UBA2, UBA3, UBA4, UBC11, UBC12, UBC13, UBC8, UBC9, UBP1, UBP10, UBP11, UBP12, UBP13, UBP14, UBP15, UBP16, UBP2, UBP3, UBP5, UBP6,
UBP7, UBP8, UBP9, UBR1, UBR2, UBX2, UBX5, UFD2, UFD4, UFO1, UGA1, UGA2, UGA3, UGP1, ULP1, ULP2, ULS1, UME1, UME6, UNG1, UPC2, UPS1, UPS2, URA1, URA10,
URA2, URA3, URA5, URA7, URA8, URB1, URB2, URC2, URH1, URN1, USA1, USE1, USO1, UTP10, UTP11, UTP13, UTP14, UTP15, UTP18, UTP20, UTP21, UTP22, UTP23, UTP4, UTP5,
UTP6, UTP7, UTP8, UTP9, UTR2, VAB2, VAC14, VAC8, VAM3, VAM6, VAM7, VAN1, VHR1, VID22, VID24, VID27, VID28, VID30, VIK1, VIP1, VMA1, VMA11, VMA2, VMA5, VMA7,
VNX1, VOA1, VPH1, VPH2, VPS1, VPS13, VPS15, VPS16, VPS17, VPS21, VPS29, VPS3, VPS30, VPS33, VPS35, VPS36, VPS4, VPS51, VPS52, VPS53, VPS54, VPS55, VPS60, VPS61, VPS62,
VPS63, VPS64, VPS69, VPS71, VPS72, VPS75, VPS8, VPS9, VRP1, VTC1, VTC3, VTH1, VTH2, VTS1, WAR1, WHI2, WHI4, WHI5, WRS1, WTM1, WTM2, XBP1, XDJ1, XKS1, XPT1,
XRN1, XRS2, YAE1, YAK1, YAP1, YAP1801, YAP1802, YAP3, YAP5, YAP7, YAR1, YAT2, YBP1, YBP2, YCF1, YCG1, YCP4, YCS4, YCT1, YDJ1, YEF3, YEH1, YEL1, YET1, YFH7,
YGK3, YHB1, YHC1, YHI9, YHP1, YIG1, YIH1, YIP3, YJR084W, YJU2, YJU3, YKE2, YKT6, YKU80, YLF2, YLH47, YMC2, YME1, YME2, YML6, YMR1, YND1, YNG1, YNG2, YNK1,
YOP1, YOR1, YPC1, YPK1, YPK2, YPK9, YPP1, YPS3, YPS6, YPT1, YPT10, YPT11, YPT35, YPT52, YPT53, YPT6, YPT7, YRA1, YRB2, YRB30, YRM1, YRO2, YRR1, YSC83, YSC84,
YSH1, YSP2, YSP3, YSR3, YSW1, YSY6, YTA12, YTA6, YTA7, YTH1, YTM1, YUH1, YVC1, ZDS1, ZDS2, ZEO1, ZIP1, ZIP2, ZPR1, ZRC1, ZRG8, ZRT1, ZTA1, ZUO1, ZWF1
